Organism: Rattus norvegicus
Source: Reactome, Enrichment Map gene sets
Note: members projected from human orthologs

Genes (93):
- Incenp (inner centromere protein)
- Ahctf1 (AT hook containing transcription factor 1)
- Birc5 (baculoviral IAP repeat-containing 5)
- Itgb3bp (integrin subunit beta 3 binding protein)
- Ppp2r5c (protein phosphatase 2, regulatory subunit B', gamma)
- Dync1h1 (dynein cytoplasmic 1 heavy chain 1)
- Pmf1 (polyamine-modulated factor 1)
- Ska1 (spindle and kinetochore associated complex subunit 1)
- Ranbp2 (RAN binding protein 2)
- Sgo1 (shugoshin 1)
- Kntc1 (kinetochore associated 1)
- Mad2l1 (mitotic arrest deficient 2 like 1)
- Nup98 (nucleoporin 98 and 96 precursor)
- Cenpk (centromere protein K)
- Mad1l1 (mitotic arrest deficient 1 like 1)
- Cenpq (centromere protein Q)
- Ppp2r5e (protein phosphatase 2 regulatory subunit B', epsilon)
- Dync1li2 (dynein, cytoplasmic 1 light intermediate chain 2)
- Ercc6l (ERCC excision repair 6 like, spindle assembly checkpoint helicase)
- Kif18a (kinesin family member 18A)
- Dsn1 (DSN1 component of MIS12 kinetochore complex)
- Cenpf (centromere protein F)
- Ckap5 (cytoskeleton associated protein 5)
- Pafah1b1 (platelet-activating factor acetylhydrolase 1b, regulatory subunit 1)
- Plk1 (polo-like kinase 1)
- Ppp1cc (protein phosphatase 1 catalytic subunit gamma)
- Bub1 (BUB1 mitotic checkpoint serine/threonine kinase)
- Ppp2r5b (protein phosphatase 2, regulatory subunit B', beta)
- Ppp2r1b (protein phosphatase 2 scaffold subunit A beta)
- Nup43 (nucleoporin 43)
- Cenpt (centromere protein T)
- Xpo1 (exportin 1)
- Eml4 (EMAP like 4)
- Aurkb (aurora kinase B)
- Cenpa (centromere protein A)
- Cenpp (centromere protein P)
- Nde1 (nudE neurodevelopment protein 1)
- Cenpm (centromere protein M)
- Clasp2 (cytoplasmic linker associated protein 2)
- Dync1i2 (dynein cytoplasmic 1 intermediate chain 2)
- Cenpl (centromere protein L)
- Nuf2 (NUF2 component of NDC80 kinetochore complex)
- Cenpu (centromere protein U)
- Kif2a (kinesin family member 2A)
- Spc25 (SPC25 component of NDC80 kinetochore complex)
- Ndel1 (nudE neurodevelopment protein 1-like 1)
- Ppp2r5d (protein phosphatase 2, regulatory subunit B', delta)
- Taok1 (TAO kinase 1)
- Nup133 (nucleoporin 133)
- Ska2 (spindle and kinetochore associated complex subunit 2)
- Rps27 (ribosomal protein S27)
- Dync1i1 (dynein cytoplasmic 1 intermediate chain 1)
- Cdc20 (cell division cycle 20)
- Nup85 (nucleoporin 85)
- Spdl1 (spindle apparatus coiled-coil protein 1)
- Zw10 (zw10 kinetochore protein)
- Ndc80 (NDC80 kinetochore complex component)
- Mis12 (MIS12 kinetochore complex component)
- Sec13 (SEC13, nuclear pore and COPII component)
- Ppp2ca (protein phosphatase 2 catalytic subunit alpha)
- Rangap1 (RAN GTPase activating protein 1)
- B9d2 (B9 domain containing 2)
- Cenpo (centromere protein O)
- Zwint (ZW10 interacting kinetochore protein)
- Nup160 (nucleoporin 160)
- Clasp1 (cytoplasmic linker associated protein 1)
- Dynll1 (dynein light chain LC8-type 1)
- Sgo2 (shugoshin 2)
- Cenph (centromere protein H)
- Mapre1 (microtubule-associated protein, RP/EB family, member 1)
- Clip1 (CAP-GLY domain containing linker protein 1)
- Bub1b (BUB1 mitotic checkpoint serine/threonine kinase B)
- Dynll2 (dynein light chain LC8-type 2)
- Dync1li1 (dynein cytoplasmic 1 light intermediate chain 1)
- Knl1 (kinetochore scaffold 1)
- Kif2b (kinesin family member 2B)
- Zwilch (zwilch kinetochore protein)
- Cenpc (centromere protein C)
- Nup107 (nucleoporin 107)
- Kif2c (kinesin family member 2C)
- Spc24 (SPC24 component of NDC80 kinetochore complex)
- Cenpn (centromere protein N)
- Ppp2r1a (protein phosphatase 2 scaffold subunit A alpha)
- Cdca8 (cell division cycle associated 8)
- Rcc2 (regulator of chromosome condensation 2)
- Nsl1 (NSL1 component of MIS12 kinetochore complex)
- Nudc (nuclear distribution C, dynein complex regulator)
- Cenpe (centromere protein E)
- Ska2l1 (spindle and kinetochore associated complex subunit 2 like 1)
- Cenpi (centromere protein I)
- Nup37 (nucleoporin 37)
- Ppp2r5a (protein phosphatase 2, regulatory subunit B', alpha)
- Ppp2cb (protein phosphatase 2 catalytic subunit beta)

Pathway: EML4 and NUDC in mitotic spindle formation
Identifier: R-RNO-9648025.1
